Phenotype: abnormal postnatal growth/weight/body size
Species: Mus musculus
Database: Mouse Genome Informatics, Mammalian Phenotype annotations of single-gene genotypes
Description: increased or decreased average body size, weight or growth characteristic abnormalities manifesting after birth
Identifier: MP:0002089
Synonyms: abnormal trunk/ body shape; growth/weight/body size abnormality: postnatal; trunk/ body shape abnormalities
Parent terms: is a growth/size/body region phenotype
Child terms with annotated genes: abnormal postnatal growth (912); abnormal body size (3268); abnormal lean body mass (729)
Further genes annotated only to more specific terms: 3800

Genes whose perturbation gives this phenotype (42):
- Acsl3 (acyl-CoA synthetase long-chain family member 3): Acsl3<Gt(OST148301)Lex>/Acsl3<Gt(OST148301)Lex>
- Agt (angiotensinogen): Agt<tm1Ii>/Agt<tm1Ii> PMID:8675666
- Airn (antisense Igf2r RNA): Airn<tm1Dpb>/Airn<+> PMID:11845212
- Cacna1a (calcium channel, voltage-dependent, P/Q type, alpha 1A subunit): Cacna1a<tm1Fcr>/Cacna1a<tm1Fcr> PMID:11344116
- Col2a1 (collagen, type II, alpha 1): Col2a1<Dmm>/Col2a1<+> PMID:7276808
- Fam20c (FAM20C, golgi associated secretory pathway kinase): Fam20c<tm1Lex>/Fam20c<tm1Lex> PMID:22732358
- Fbn1 (fibrillin 1): Fbn1<em1Chop>/Fbn1<+> PMID:29106398
- Fgfr3 (fibroblast growth factor receptor 3): Fgfr3<tm3Cxd>/Fgfr3<tm3Cxd> PMID:10587515; Fgfr3<tm5Cxd>/Fgfr3<tm5Cxd> PMID:11181569
- Frem1 (Fras1 related extracellular matrix protein 1): Frem1<eyes2>/Frem1<eyes2>
- Ggt1 (gamma-glutamyltransferase 1): Ggt1<tm1Zuk>/Ggt1<tm1Zuk> PMID:8755578
- Gpr50 (G-protein-coupled receptor 50): Gpr50<tm1Dgen>/Gpr50<tm1Dgen> PMID:17957037
- gri (grey intense): gri/gri PMID:11130986
- Gy (gyro deletion region): Gy/Gy<+> PMID:15029877
- hcp (hypochondrodysplasia): hcp/hcp
- Hmga2 (high mobility group AT-hook 2): Hmga2<pg>/Hmga2<pg> PMID:14794889
- hubb (hyper-unconjugated bilirubinemia): hubb/hubb PMID:4086788
- Igf1 (insulin-like growth factor 1): Igf1<tm1Ts>/Igf1<+> PMID:8276243
- Igf1r (insulin-like growth factor I receptor): Igf1r<tm1Arge>/Igf1r<+> PMID:8402901
- Irs1 (insulin receptor substrate 1): Irs1<tm1Tka>/Irs1<tm1Tka> PMID:7969452
- Mfsd12 (major facilitator superfamily domain containing 12): Mfsd12<gr>/Mfsd12<gr>
- Mmp14 (matrix metallopeptidase 14 (membrane-inserted)): Mmp14<m1Btlr>/Mmp14<m1Btlr>
- mn (miniature): mn/mn
- mneu (motor neuron disease): mneu/mneu PMID:6652503
- Mstn (myostatin): Mstn<tm1Sjl>/Mstn<tm1Sjl> PMID:9139826
- Npr2 (natriuretic peptide receptor 2): Npr2<cn>/Npr2<cn> PMID:5713631
- nv (Nijmegen waltzer): nv/nv
- Oca2 (oculocutaneous albinism II): Oca2<p-bs>/Oca2<p-bs>
- Phex (phosphate regulating endopeptidase homolog, X-linked): Phex<Hyp-2J>/Phex<+> PMID:15029877; Phex<Hyp>/Phex<+> PMID:15029877
- pn (pugnose): pn/pn
- Psen1 (presenilin 1): Psen1<tm1Shn>/Psen1<tm1Shn> PMID:9160754
- Ptpn1 (protein tyrosine phosphatase, non-receptor type 1): Ptpn1<tm1Bbk>/Ptpn1<tm1Bbk> PMID:10891488; Ptpn1<tm1Bbk>/Ptpn1<+> PMID:10891488
- Ptpra (protein tyrosine phosphatase receptor type A): Ptpra<tm1Sap>/Ptpra<tm1Sap> PMID:10339427
- Rxra (retinoid X receptor alpha): Rxra<tm3Ipc>/Rxra<tm3Ipc> PMID:11493527; Rxra<tm2Ipc>/Rxra<+> PMID:7923367
- Slc27a4 (solute carrier family 27 (fatty acid transporter), member 4): Slc27a4<tm1Wsr>/Slc27a4<tm1Wsr> PMID:12821645
- snol: snol/snol
- Sox13 (SRY (sex determining region Y)-box 13): Sox13<tm1Jskg>/Sox13<tm1Jskg> PMID:17218525
- Stac3 (SH3 and cysteine rich domain 3): Stac3<tm1a(KOMP)Wtsi>/Stac3<tm1a(KOMP)Wtsi> PMID:23818578
- Ticam1 (TIR domain containing adaptor molecule 1): Ticam1<Lps2>/Ticam1<Lps2> PMID:20855887
- Tpst2 (protein-tyrosine sulfotransferase 2): Tpst2<grt>/Tpst2<grt> PMID:7964294
- Traf4 (TNF receptor associated factor 4): Traf4<tm1Mrio>/Traf4<tm1Mrio> PMID:11943846
- Vamp2 (vesicle-associated membrane protein 2): Vamp2<tm1Sud>/Vamp2<tm1Sud> PMID:11691998
- Zfx (zinc finger protein X-linked): Zfx<tm1Dcp>/Zfx<tm1Dcp> PMID:9187153
